GO term: response to muscle activity
Species: Danio rerio
Database: Gene Ontology annotations
Description: Any process that results in a change in state or activity of a cell or an organism (in terms of movement, secretion, enzyme production, gene expression, etc.) as a result of a muscle activity stimulus.
Identifier: GO:0014850
Parent terms: is a response to activity
Aspect: biological process
Evidence codes: ISS sequence or structural similarity

Genes annotated directly (1):
- metrnla (meteorin like, glial cell differentiation regulator a): involved in, ISS
